# gluconate transmembrane transporter activity

Organism: Schizosaccharomyces pombe
Source: Gene Ontology annotations
Aspect: molecular function
Evidence codes: IMP mutant phenotype

Enables the transfer of gluconate from one side of a membrane to the other. Gluconate is the aldonic acid derived from glucose.

Genes annotated directly (1):
- ght3 (plasma membrane gluconate:proton symporter Ght3): enables, IMP PMID:10735857

Identifier: GO:0015128
Parent terms: is a carbohydrate transmembrane transporter activity; is a aldonate transmembrane transporter activity
